# tumor vasculature

Organism: Homo sapiens
Source: DisGeNET, all sources
Class: Neoplastic Process

Score 0.1 to 0.3 (3):
KDR, TNF, VEGFA

Score below 0.1, mostly text-mined (197):
ANPEP, F3, PECAM1, COL18A1, ENG, CD34, DLL4, CD248, CD276, FLT1, FN1, TEK, ANGPT2, ANXA5, MMP9, NUCLEOLIN, SELP, CXCR4, PLXND1, ANTXR1, ARR3, CASR, CXADR, EGFR, EPO,
FOLH1, HIF1A, CCN1, IL6, CXCL10, PRKAR1A, SMN1, SMN2, SPG7, STAT3, VWF, TNFSF10, PROM1, NR1I3, TRIM13, NES, PTP4A3, CD274, RTN4R, GFM1, CXADRP1, ACVRL1, ADM, APLNR, AKT1,
AMD1, AMD1P2, ANGPT1, ANXA1, KLK3, FAS, CCND1, BCL2, PRDM1, CAPN5, VPS51, CA9, CALD1, CASP3, CDH5, CDH11, CDH13, CEACAM5, CHEK1, CCR5, COL10A1, CTH, DCK, DES, DHCR24,
ATN1, RCAN1, EDNRB, EFNA1, EPHA2, EMP2, EPHB2, EPOR, FASN, FGF2, FGFR1, FH, FSHR, ACKR1, GABPA, HLA-DOA, TNC, ICAM1, IFNA1, IFNA13, IFNB1, IL2, IL4, CXCL8, CXCR1,
CXCR2, IL13RA2, JAK2, L1CAM, LDHA, TM4SF1, MDK, MDM2, MET, CD99, MMP2, MRC1, NFE2L2, NOS3, NOTCH1, NOVA2, PNP, NRAS, NTSR1, OLR1, SERPINE1, PAPPA, PDGFRB, PF4, PFKFB3,
ABCB1, PLAU, PLXNA2, POMC, MAPK1, MAP2K1, PTGS2, PTN, CCL5, CXCL12, SELE, SFRP2, SLPI, STK11, TERT, TFRC, TGFB1, TGFBI, THAS, THBD, THBS1, TIMP2, TM7SF2, TRPC5, UCP2,
VASP, VCAM1, VEGFB, ADAM12, RAE1, TNFRSF10B, NRP1, AIMP1, ABCG2, TNFSF15, SEMA3A, NOD1, EBP, SMR3B, NUS1P3, KLRK1, MMRN1, STAB1, ADGRA2, NOC2L, FOXP3, ROBO4, EIF5A2, ACKR3, SEMA6A,
SCUBE2, NTN4, TRPV4, NOD2, CDCP1, MCHR2, EGLN3, NUS1, LRG1, ANTXR2, PRAP1, CLEC14A, CYP4X1, NEAT1, MIR126, MIR200C, MIR27B, MIR31, MIR484, CCR2, LINC01672, KLRC4-KLRK1

UMLS: C1658953
